Organism: Homo sapiens
Source: Harmonizome dataset GeneSigDB Published Gene Signatures
Set type: PubMedID
Association: gene-PubMedID associations by PubMedID of publication reporting gene signature
Measurement: association by data aggregation

Genes (24):
- FBLN2 (fibulin 2)
- MAL (mal, T cell differentiation protein (MAL blood group))
- IFI27 (interferon alpha inducible protein 27)
- LTB (lymphotoxin beta)
- AZGP1 (alpha-2-glycoprotein 1, zinc-binding)
- PLTP (phospholipid transfer protein)
- DUSP2 (dual specificity phosphatase 2)
- KIAA1549L (KIAA1549 like)
- CCN2 (cellular communication network factor 2)
- TSPAN7 (tetraspanin 7)
- CST6 (cystatin E/M)
- MS4A1 (membrane spanning 4-domains A1)
- CCND1 (cyclin D1)
- GNAT1 (G protein subunit alpha transducin 1)
- CRYBB1 (crystallin beta B1)
- GALNT3 (polypeptide N-acetylgalactosaminyltransferase 3)
- FGFR3 (fibroblast growth factor receptor 3)
- LGALS3BP (galectin 3 binding protein)
- CFHR1 (complement factor H related 1)
- EDNRB (endothelin receptor type B)
- TSPY10 (testis specific protein Y-linked 10)
- DSC3 (desmocollin 3)
- IFIT3 (interferon induced protein with tetratricopeptide repeats 3)
- AR (androgen receptor)

Set: 11861292-Table6
Study: PMID:11861292
Link: http://genesigdb.org/genesigdb/signaturedetail.jsp?signatureId=11861292-Table6
